# UFM1 transferase activity

Organism: Macaca mulatta
Source: Gene Ontology annotations
Aspect: molecular function
Evidence codes: IBA biological aspect of ancestor

Catalysis of the transfer of UFM1 from one protein to another via the reaction X-UFM1 + Y = Y-UFM1 + X, where both X-UFM1 and Y-UFM1 are covalent linkages.

Genes annotated directly (2):
- UFC1 (ubiquitin-fold modifier conjugating enzyme 1): enables, IBA
- UFL1 (UFM1 specific ligase 1): enables, IBA

Identifier: GO:0071568
Parent terms: is a ubiquitin-like protein transferase activity
Child terms with annotated genes: UFM1 conjugating enzyme activity (1); UFM1 ligase activity (1)
